amyloidosis cutis dyschromia
Homo sapiens, GenCC gene-disease validity submissions

Identifier: MONDO:0017906

Genes (1):
- GPNMB (glycoprotein nmb): supportive (autosomal recessive, Orphanet) PMID:29336782
